BL975 (PNKP)
Homo sapiens, Harmonizome dataset NURSA Protein Complexes

Set type: protein complex
Association: protein-protein complex associations by identification of protein in complex recovered using IP-MS
Measurement: protein complex by immuno-precipitation followed by mass spectrometry

Genes (75):
ACTG1 AMFR AP1B1 B3GLCT CARD14 CASP7 CCT2 CNGA3 CTTN DCAF11 DDX17 DDX39A DDX5 DNM2 DSP EEF1A1 EEF1A2 EIF4A1 EIF4A2 EIF4A3 EXOSC4 FHL3 FKBP15 FNBP1 FNBP1L
FYTTD1 GTF2I GTF2IRD2B HILPDA HNRNPA2B1 HNRNPK HSP90AA1 HSP90AB1 HSPA1L HSPA2 HSPA5 HSPA6 HSPA8 HSPD1 IQGAP1 KHSRP KPNB1 LIMS2 LMNA LOC100128588 MAD1L1 MTM1 PBRM1 PCBP1 PCBP2
PCBP3 POLDIP3 PTBP2 RARS1 RBBP7 RFC4 RPLP0 RUVBL2 SEPTIN7 SEPTIN9 SUZ12 SYNE1 TARDBP TMCO1 TPR TRIP13 TUBA1C TUBA3E TUBB TUBB2A TUBB4B TUBB6 VIM YWHAE ZNF267
